Organism: Schizosaccharomyces pombe
Source: PomBase single-locus phenotype annotations

Genes whose perturbation gives this phenotype (1):
- ago1 (argonaute): ago1delta (deletion, Chromatin immunoprecipitation experiment) PMID:38285941

Phenotype: abolished heterochromatin assembly involved in chromatin silencing at centromere outer repeat
A cellular process phenotype observed in the vegetative growth phase of the life cycle in which heterochromatin assembly involved in chromatin silencing at the centromere outer repeat region does not occur.
Identifier: FYPO:0004746
Synonyms: abolished heterochromatin assembly involved in chromatin silencing at centromere otr; abolished heterochromatin assembly involved in chromatin silencing at centromere outer repeat during vegetative growth; abolished heterochromatin assembly involved in chromatin silencing at centromere outer repeat region; heterochromatin assembly involved in chromatin silencing at centromere outer repeat abolished
Parent terms: is a abnormal heterochromatin assembly at centromere outer repeat during vegetative growth
